# nervous system disease

Organism: Xenopus laevis
Source: Alliance of Genome Resources disease annotations
Further genes annotated only to more specific terms: 6655
Evidence codes: IEA electronic annotation

A disease of anatomical entity that is located in the central nervous system or located in the peripheral nervous system.

Associated genes (30):
- reln.L (reelin L homeolog): implicated via orthology, IEA based on RELN (Hsa)
- ccm2.S (CCM2 scaffold protein S homeolog): implicated via orthology, IEA based on CCM2 (Hsa)
- col4a1.S (collagen, type IV, alpha 1 S homeolog): implicated via orthology, IEA based on COL4A1 (Hsa)
- nras.L (neuroblastoma RAS viral (v-ras) oncogene homolog L homeolog): implicated via orthology, IEA based on NRAS (Hsa)
- wbp4.L (WW domain binding protein 4 L homeolog): implicated via orthology, IEA based on WBP4 (Hsa)
- wbp4.S (WW domain binding protein 4 S homeolog): implicated via orthology, IEA based on WBP4 (Hsa)
- ptgs2.S (prostaglandin-endoperoxide synthase 2S homeolog): implicated via orthology, IEA based on PTGS2 (Hsa)
- ngf.S (nerve growth factor S homeolog): implicated via orthology, IEA based on NGF (Hsa)
- comt.L (catechol-O-methyltransferase L homeolog): implicated via orthology, IEA based on COMT (Hsa)
- ptgs2.L (prostaglandin-endoperoxide synthase 2 L homeolog): implicated via orthology, IEA based on PTGS2 (Hsa)
- mre11.L (MRE11 homolog, double strand break repair nuclease L homeolog): implicated via orthology, IEA based on MRE11 (Hsa)
- slc4a10.S (solute carrier family 4, sodium bicarbonate transporter, member 10 S homeolog): implicated via orthology, IEA based on SLC4A10 (Hsa)
- prps1.L (phosphoribosyl pyrophosphate synthetase 1 L homeolog): implicated via orthology, IEA based on PRPS1 (Hsa)
- gbe1.S (glucan (1,4-alpha-), branching enzyme 1 S homeolog): implicated via orthology, IEA based on GBE1 (Hsa)
- ppp1r12a.S (protein phosphatase 1 regulatory subunit 12A S homeolog): implicated via orthology, IEA based on PPP1R12A (Hsa)
- ppp1r12a.L (protein phosphatase 1 regulatory subunit 12A L homeolog): implicated via orthology, IEA based on PPP1R12A (Hsa)
- pafah1b1.L (platelet activating factor acetylhydrolase 1b regulatory subunit 1 L homeolog): implicated via orthology, IEA based on PAFAH1B1 (Hsa)
- ngf.L (nerve growth factor L homeolog): implicated via orthology, IEA based on NGF (Hsa)
- col4a1.L (collagen, type IV, alpha 1 L homeolog): implicated via orthology, IEA based on COL4A1 (Hsa)
- comt.2.S (catechol-O-methyltransferase gene 2 S homeolog): implicated via orthology, IEA based on COMT (Hsa)
- il6st.L (interleukin 6 cytokine family signal transducer L homeolog): implicated via orthology, IEA based on IL6ST (Hsa)
- ccm2.L (CCM2 scaffold protein L homeolog): implicated via orthology, IEA based on CCM2 (Hsa)
- gbe1.L (glucan (1,4-alpha-), branching enzyme 1 L homeolog): implicated via orthology, IEA based on GBE1 (Hsa)
- pafah1b1.S (platelet activating factor acetylhydrolase 1b regulatory subunit 1 S homeolog): implicated via orthology, IEA based on PAFAH1B1 (Hsa)
- slc4a10.L (solute carrier family 4, sodium bicarbonate transporter, member 10 L homeolog): implicated via orthology, IEA based on SLC4A10 (Hsa)
- comt.S (catechol-O-methyltransferase S homeolog): implicated via orthology, IEA based on COMT (Hsa)
- kdm5c.L (lysine demethylase 5C L homeolog): implicated via orthology, IEA based on KDM5C (Hsa)
- il6st.S (interleukin 6 cytokine family signal transducer S homeolog): implicated via orthology, IEA based on IL6ST (Hsa)
- aldh18a1.L (aldehyde dehydrogenase 18 family member A1 L homeolog): implicated via orthology, IEA based on ALDH18A1 (Hsa)
- kdm5c.S (lysine demethylase 5C S homeolog): implicated via orthology, IEA based on KDM5C (Hsa)

Identifier: DOID:863
Synonyms: nervous system diseases; nervous system disorder; nervous system disorders; neurological disorder; neurological disorders; neurologic disorder
Parent terms: is a disease of anatomical entity
Child terms with annotated genes: sensory system disease (3248); alpha-methylacyl-CoA racemase deficiency (1); Norrie disease (2); intestinal pseudo-obstruction (15); neurodegenerative disease (1981); congenital nervous system abnormality (295); central nervous system disease (4633); toxic encephalopathy (29); autoimmune disease of the nervous system (227); peripheral nervous system disease (1456); herpes zoster (6); Neurocutaneous Syndromes (60); Neurologic Manifestations (4523); Chronobiology Disorders (13); Nervous System Trauma (4); Nervous System Malformations (489); Nervous System Neoplasms (524)
